abnormal urine nucleoside level
Mus musculus, Mouse Genome Informatics, Mammalian Phenotype annotations of single-gene genotypes

any change in the urinary level of glycosylamines consisting of a nucleobase bound to a ribose or deoxyribose sugar via a beta-glycosidic linkage, including cytidine, uridine, adenosine, guanosine, thymidine and inosine and deoxynucleosides

Identifier: MP:0011477
Parent terms: is a abnormal urine homeostasis

Genes whose perturbation gives this phenotype (4):
- Pnp (purine-nucleoside phosphorylase): Pnp<tm1Cmr>/Pnp<tm1Cmr> PMID:10859343
- Slc28a1 (solute carrier family 28 (sodium-coupled nucleoside transporter), member 1): Slc28a1<em1Govr>/Slc28a1<em1Govr> PMID:37264059
- Aprt (adenine phosphoribosyl transferase): Aprt<tm1Jat>/Aprt<tm1Jat> PMID:8643571; Aprt<tm1Dwm>/Aprt<tm1Dwm> PMID:8864750
- Upp1 (uridine phosphorylase 1): Upp1<tm1Gp>/Upp1<tm1Gp> PMID:15772079
